# Tonic seizure

Organism: Homo sapiens
Source: Human Phenotype Ontology gene annotations

A tonic seizure is a type of motor seizure characterized by unilateral or bilateral limb stiffening or elevation, often with neck stiffening.

Genes with this phenotype in their diseases (98):
- CHASERR (CHD2 adjacent suppressive regulatory RNA): neurodevelopmental disorder with dysmorphic facies, absent speech and ambulation, and brain abnormalities (OMIM:621012, 1/2)
- KLHL20 (kelch like family member 20): neurodevelopmental disorder with early-onset seizures, facial dysmorphism, and behavioral abnormalities (OMIM:621390, 3/3)
- ELFN1 (extracellular leucine rich repeat and fibronectin type III domain containing 1): Dursun-Ozgul neurodevelopmental syndrome (OMIM:621344, 2/5)
- MECP2 (methyl-CpG binding protein 2): intellectual developmental disorder, X-linked, syndromic, Lubs type (OMIM:300260, 1/1)
- UBR5 (ubiquitin protein ligase E3 component n-recognin 5): neurodevelopmental disorder with speech delay and behavioral abnormalities (OMIM:621372, 1/26)
- KCNC2 (potassium voltage-gated channel subfamily C member 2): developmental and epileptic encephalopathy 103 (OMIM:619913, 1/1)
- CLCN3 (Cl-/H+ antiporter 3): neurodevelopmental disorder with hypotonia and brain abnormalities (OMIM:619512, 2/9); neurodevelopmental disorder with seizures and brain abnormalities (OMIM:619517, 2/2)
- ARFGEF1 (ARF guanine nucleotide exchange factor 1): developmental delay, impaired speech, and behavioral abnormalities, with or without seizures (OMIM:619964, 1/1)
- KCNT2 (potassium sodium-activated channel subfamily T member 2): developmental and epileptic encephalopathy, 57 (OMIM:617771, 1/1)
- ARID2 (AT-rich interaction domain 2): Coffin-Siris syndrome 6 (OMIM:617808, 1/1)
- KCNQ5 (potassium voltage-gated channel subfamily Q member 5): intellectual developmental disorder, autosomal dominant 46 (OMIM:617601, 1/4)
- KCNQ2 (potassium voltage-gated channel subfamily Q member 2): Self-limited neonatal/infantile epilepsy (ORPHA:140927, frequent)
- D2HGDH (D-2-hydroxyglutarate dehydrogenase): D-2-hydroxyglutaric aciduria 1 (OMIM:600721, 1/2)
- HNRNPU (heterogeneous nuclear ribonucleoprotein U): developmental and epileptic encephalopathy, 54 (OMIM:617391, 1/1)
- GRIA2 (glutamate ionotropic receptor AMPA type subunit 2): neurodevelopmental disorder with language impairment and behavioral abnormalities (OMIM:618917, 1/28)
- MDGA2 (MAM domain containing glycosylphosphatidylinositol anchor 2): developmental and epileptic encephalopathy 122 (OMIM:621608, 1/7)
- DENND5A (DENN domain containing 5A): developmental and epileptic encephalopathy, 49 (OMIM:617281, 2/3)
- TSEN2 (tRNA splicing endonuclease subunit 2): pontocerebellar hypoplasia type 2B (OMIM:612389, 1/1)
- HID1 (HID1 domain containing): developmental and epileptic encephalopathy 105 with hypopituitarism (OMIM:619983, 3/7)
- CUL3 (cullin 3): neurodevelopmental disorder with or without autism or seizures (OMIM:619239, 1/3)
- GLUL (glutamate-ammonia ligase): developmental and epileptic encephalopathy 116 (OMIM:620806, 2/9)
- GABRA5 (gamma-aminobutyric acid type A receptor subunit alpha5): developmental and epileptic encephalopathy, 79 (OMIM:618559, 1/1)
- TBL1XR1 (TBL1X/Y related 1): intellectual developmental disorder, autosomal dominant 41 (OMIM:616944, 1/1)
- CEP85L (centrosomal protein 85L): lissencephaly 10 (OMIM:618873, 3/12)
- ST3GAL3 (ST3 beta-galactoside alpha-2,3-sialyltransferase 3): developmental and epileptic encephalopathy, 15 (OMIM:615006, 1/4)
- ATP1A3 (ATPase Na+/K+ transporting subunit alpha 3): developmental and epileptic encephalopathy 99 (OMIM:619606, 3/16)
- SLC25A12 (solute carrier family 25 member 12): developmental and epileptic encephalopathy, 39 (OMIM:612949, 1/1)
- STX1B (syntaxin 1B): generalized epilepsy with febrile seizures plus, type 9 (OMIM:616172, 8/29)
- DOCK7 (dedicator of cytokinesis 7): developmental and epileptic encephalopathy, 23 (OMIM:615859, 2/3)
- PLCB1 (phospholipase C beta 1): developmental and epileptic encephalopathy, 12 (OMIM:613722, 1/1)
- NSF (N-ethylmaleimide sensitive factor, vesicle fusing ATPase): developmental and epileptic encephalopathy 96 (OMIM:619340, 1/2)
- FBXO28 (F-box protein 28): developmental and epileptic encephalopathy 100 (OMIM:619777, 4/9)
- GABRG2 (gamma-aminobutyric acid type A receptor subunit gamma2): developmental and epileptic encephalopathy, 74 (OMIM:618396, 2/8)
- GABBR2 (gamma-aminobutyric acid type B receptor subunit 2): developmental and epileptic encephalopathy, 59 (OMIM:617904, 1/2)
- SYNJ1 (synaptojanin 1): developmental and epileptic encephalopathy, 53 (OMIM:617389, 4/7)
- ATP6V0A1 (ATPase H+ transporting V0 subunit a1): developmental and epileptic encephalopathy 104 (OMIM:619970, 1/2)
- SCN8A (sodium voltage-gated channel alpha subunit 8): developmental and epileptic encephalopathy, 13 (OMIM:614558, 2/8)
- FZR1 (fizzy and cell division cycle 20 related 1): developmental and epileptic encephalopathy 109 (OMIM:620145, 1/3)
- NACC1 (nucleus accumbens associated 1): neurodevelopmental disorder with epilepsy, cataracts, feeding difficulties, and delayed brain myelination (OMIM:617393, 2/7)
- PPFIBP1 (PPFIB scaffold protein 1): neurodevelopmental disorder with seizures, microcephaly, and brain abnormalities (OMIM:620024, 3/16)
- VPS53 (VPS53 subunit of GARP complex): pontocerebellar hypoplasia type 2E (OMIM:615851, 2/2)
- SCN1A (sodium voltage-gated channel alpha subunit 1): developmental and epileptic encephalopathy 6B (OMIM:619317, 5/9)
- PLPBP (pyridoxal phosphate binding protein): epilepsy, early-onset, vitamin B6-dependent (OMIM:617290, 4/4)
- PACS2 (phosphofurin acidic cluster sorting protein 2): developmental and epileptic encephalopathy, 66 (OMIM:618067, 2/13)
- UGGT1 (UDP-glucose glycoprotein glucosyltransferase 1): Congenital disorder of glycosylation, type IICC (OMIM:621381, 2/2)
- PSAP (prosaposin): Krabbe disease due to saposin A deficiency (OMIM:611722, 1/1)
- UNC13A (unc-13 homolog A): neurodevelopmental disorder with speech delay, movement abnormalities, and seizures (OMIM:621456, 1/1)
- CACNA1C (calcium voltage-gated channel subunit alpha1 C): neurodevelopmental disorder with hypotonia, language delay, and skeletal defects with or without seizures (OMIM:620029, 1/1)
- GRIK2 (glutamate ionotropic receptor kainate type subunit 2): neurodevelopmental disorder with impaired language and ataxia and with or without seizures (OMIM:619580, 2/11)
- PHACTR1 (phosphatase and actin regulator 1): developmental and epileptic encephalopathy, 70 (OMIM:618298, 2/2)
- CACNA1A (calcium voltage-gated channel subunit alpha1 A): developmental and epileptic encephalopathy, 42 (OMIM:617106, 1/5)
- MTHFS (methenyltetrahydrofolate synthetase): neurodevelopmental disorder with microcephaly, epilepsy, and hypomyelination (OMIM:618367, 1/2)
- ARX (aristaless related homeobox): developmental and epileptic encephalopathy, 1 (OMIM:308350, 2/2)
- CACNA1B (calcium voltage-gated channel subunit alpha1 B): neurodevelopmental disorder with seizures and nonepileptic hyperkinetic movements (OMIM:618497, 3/6)
- BAIAP2 (BAR/IMD domain containing adaptor protein 2): developmental and epileptic encephalopathy 120 (OMIM:621468, 1/1)
- CUX2 (cut like homeobox 2): developmental and epileptic encephalopathy, 67 (OMIM:618141, 3/9)
- PCDH12 (protocadherin 12): diencephalic-mesencephalic junction dysplasia syndrome 1 (OMIM:251280, 1/3)
- GNB1 (G protein subunit beta 1): intellectual developmental disorder, autosomal dominant 42 (OMIM:616973, 2/13)
- SLC38A3 (solute carrier family 38 member 3): developmental and epileptic encephalopathy 102 (OMIM:619881, 2/8)
- PI4K2A (phosphatidylinositol 4-kinase type 2 alpha): neurodevelopmental disorder with hyperkinetic movements, seizures, and structural brain abnormalities (OMIM:620732, 1/4)
- GABRA1 (gamma-aminobutyric acid type A receptor subunit alpha1): developmental and epileptic encephalopathy, 19 (OMIM:615744, 2/4)
- RNU2-2 (RNA, U2 small nuclear 2): developmental and epileptic encephalopathy 119 (OMIM:621304, 6/14)
- LNPK (lunapark, ER junction formation factor): neurodevelopmental disorder with epilepsy and hypoplasia of the corpus callosum (OMIM:618090, 1/3)
- PIGW (phosphatidylinositol glycan anchor biosynthesis class W): hyperphosphatasia with intellectual disability syndrome 5 (OMIM:616025, 1/1)
- COG3 (component of oligomeric golgi complex 3): congenital disorder of glycosylation, type IIbb (OMIM:620546, 1/2)
- GABRA3 (gamma-aminobutyric acid type A receptor subunit alpha3): epilepsy, X-linked 2, with or without impaired intellectual development and dysmorphic features (OMIM:301091, 1/22)
- GTF3C3 (general transcription factor IIIC subunit 3): neurodevelopmental disorder with dysmorphic facies, brain anomalies, and seizures (OMIM:621201, 1/1)
- ARHGEF9 (Cdc42 guanine nucleotide exchange factor 9): developmental and epileptic encephalopathy, 8 (OMIM:300607, 1/1)
- SV2A (synaptic vesicle glycoprotein 2A): developmental and epileptic encephalopathy 113 (OMIM:620772, 2/2)
- ATP6V1A (ATPase H+ transporting V1 subunit A): developmental and epileptic encephalopathy 93 (OMIM:618012, 2/4)
- UFSP2 (UFM1 specific peptidase 2): developmental and epileptic encephalopathy 106 (OMIM:620028, 1/8)
- PTPN23 (protein tyrosine phosphatase non-receptor type 23): neurodevelopmental disorder and structural brain anomalies with or without seizures and spasticity (OMIM:618890, 1/1)
- NAPB (NSF attachment protein beta): developmental and epileptic encephalopathy 107 (OMIM:620033, 1/1)
- CENPE (centromere protein E): microcephaly 13, primary, autosomal recessive (OMIM:616051, 1/2)
- ALG13 (ALG13 UDP-N-acetylglucosaminyltransferase subunit): developmental and epileptic encephalopathy, 36 (OMIM:300884, 1/2)
- TMEM147 (transmembrane protein 147): neurodevelopmental disorder with facial dysmorphism, absent language, and pseudo-pelger-huet anomaly (OMIM:620075, 2/23)
- MCCC1 (methylcrotonyl-CoA carboxylase subunit 1): 3-methylcrotonyl-CoA carboxylase 1 deficiency (OMIM:210200, 1/1)
- HIVEP2 (HIVEP zinc finger 2): intellectual developmental disorder, autosomal dominant 43 (OMIM:616977, 1/3)
- RUSC2 (RUN and SH3 domain containing 2): intellectual developmental disorder, autosomal recessive 61 (OMIM:617773, 2/3)
- ADNP (activity dependent neuroprotector homeobox): ADNP-related multiple congenital anomalies - intellectual disability - autism spectrum disorder (OMIM:615873, 1/10)
- INPP4A (inositol polyphosphate-4-phosphatase type I A): neurodevelopmental disorder with growth impairment, quadriparesis, and poor or absent speech (OMIM:621354, 5/5)
- CNKSR2 (connector enhancer of kinase suppressor of Ras 2): intellectual developmental disorder, X-linked, syndromic, Houge type (OMIM:301008, 1/1)
- KDM5C (lysine demethylase 5C): intellectual developmental disorder, X-linked, syndromic, Claes-Jensen type (OMIM:300534, 1/3)
- DNM1 (dynamin 1): developmental and epileptic encephalopathy, 31A (OMIM:616346, 3/5)
- SCN2A (sodium voltage-gated channel alpha subunit 2): episodic ataxia, type 9 (OMIM:618924, 1/1); Self-limited neonatal/infantile epilepsy (ORPHA:140927, frequent)
- NEXMIF (neurite extension and migration factor): X-linked intellectual disability, Cantagrel type (OMIM:300912, 1/1)
- FGF12 (fibroblast growth factor 12): developmental and epileptic encephalopathy, 47 (OMIM:617166, 2/2)
- CHD2 (chromodomain helicase DNA binding protein 2): developmental and epileptic encephalopathy 94 (OMIM:615369, 3/6)
- CNTNAP2 (contactin associated protein 2): cortical dysplasia-focal epilepsy syndrome (OMIM:610042, 11/38)
- SQOR (sulfide quinone oxidoreductase): sulfide quinone oxidoreductase deficiency (OMIM:619221, 1/3)
- MAST3 (microtubule associated serine/threonine kinase 3): developmental and epileptic encephalopathy 108 (OMIM:620115, 6/11)
- PPP3CA (protein phosphatase 3 catalytic subunit alpha): developmental and epileptic encephalopathy 91 (OMIM:617711, 4/6)
- SZT2 (SZT2 subunit of KICSTOR complex): developmental and epileptic encephalopathy, 18 (OMIM:615476, 1/3)
- POMK (protein O-mannose kinase): muscular dystrophy-dystroglycanopathy (congenital with brain and eye anomalies), type a, 12 (OMIM:615249, 1/1)
- SPOUT1 (SPOUT domain containing methyltransferase 1): neurodevelopmental disorder with poor growth, seizures, and brain abnormalities (OMIM:621154, 1/6)
- ATP6V0C (ATPase H+ transporting V0 subunit c): epilepsy, early-onset, 3, with or without developmental delay (OMIM:620465, 4/4)
- TRIM8 (tripartite motif containing 8): focal segmental glomerulosclerosis and neurodevelopmental syndrome (OMIM:619428, 1/5)
- DMXL2 (Dmx like 2): developmental and epileptic encephalopathy, 81 (OMIM:618663, 3/6)

Genes in whose patients this phenotype was looked for and not seen (1):
- NHLRC1 (NHL repeat containing E3 ubiquitin protein ligase 1): Lafora disease 2 (OMIM:620681, 0/22)

Further genes annotated to more specific terms (64):
ADGRV1 AKT3 BORCS8 CACNA1E CACNB4 CASK CDKL5 CLCN4 COG2 COQ8A CPLX1 CTCF DPM1 EEF1A2 EN1 GABRB3 GNAO1 GRIA3 GRIN1 GRIN2A GRM7 HCN2 KARS1 KCNA1 KCNH5
KCNQ3 KCNT1 LGI1 LONP1 MAPK10 MDH2 MTOR NECAP1 NEUROD2 NGLY1 OTUD7A PAFAH1B1 PCDH19 PIGA PIGP PIGQ PIGT PIK3CA PNKP PRRT2 PURA RHOBTB2 RPL10 SATB1 SCN1B
SCN9A SIK1 SLC1A2 SLC25A22 SLC32A1 SLC6A19 STXBP1 TANGO2 TBCD TMEM63B TUBA1A VPS50 WDR45B WWOX

Identifier: HP:0032792
Parent terms: is a Motor seizure
Child terms with annotated genes: Generalized tonic seizure (71); Focal tonic seizure (41)
